Organism: Bos taurus
Source: Gene Ontology annotations
Aspect: biological process
Evidence codes: IEA electronic annotation

Genes annotated directly (2):
- SOD3 (superoxide dismutase 3): involved in, IEA
- CPS1 (carbamoyl-phosphate synthase 1): involved in, IEA

Further genes annotated to more specific terms (10):
- CYGB (cytoglobin)
- CYP1B1 (cytochrome P450 family 1 subfamily B member 1)
- DDAH1 (dimethylarginine dimethylaminohydrolase 1)
- MTARC1 (mitochondrial amidoxime reducing component 1)
- MTARC2 (mitochondrial amidoxime reducing component 2)
- NOS1
- NOS2
- NOS3
- POR (cytochrome p450 oxidoreductase)
- SPR (sepiapterin reductase)

GO term: nitric oxide metabolic process
The chemical reactions and pathways involving nitric oxide, nitrogen monoxide (NO), a colorless gas only slightly soluble in water.
Identifier: GO:0046209
Synonyms: nitric oxide metabolism
Parent terms: is a reactive nitrogen species metabolic process
Child terms with annotated genes: nitric oxide biosynthetic process (9); nitric oxide catabolic process (1)
